Organism: Homo sapiens
Source: Gene Ontology annotations
Aspect: biological process
Evidence codes: IBA biological aspect of ancestor

Genes annotated directly (2):
- CD99 (CD99 molecule (Xg blood group)): involved in, IBA
- XG (Xg glycoprotein (Xg blood group)): involved in, IBA

Further genes annotated to more specific terms (3):
CCL2, F11R, ITGAL

GO term: T cell extravasation
The migration of a T cell from the blood vessels into the surrounding tissue.
Identifier: GO:0072683
Synonyms: T lymphocyte extravasation; T-cell extravasation; T-lymphocyte extravasation
Parent terms: is a cellular extravasation; is a T cell migration
Child terms with annotated genes: memory T cell extravasation (2); helper T cell extravasation (1)
